Organism: Drosophila melanogaster
Source: FlyBase phenotype annotations (phenotypic class, or the anatomical structure affected)

Genes whose perturbation gives this phenotype (9):
- arm (armadillo): arm<2> PMID:7671798
- dsh (dishevelled): dsh<3> PMID:7671798
- ecd (ecdysoneless): ecd<1>
- RhoGEF2 (Rho guanine nucleotide exchange factor 2): RhoGEF2<4.1> (germline clone) PMID:9428514; RhoGEF2<1.1> (germline clone) PMID:9428514
- S (Star): S<54> PMID:11269504
- sgg (shaggy): sgg<M11> PMID:7671798
- sgl (sugarless): sgl<08310> (germline clone) PMID:9342049
- spi (spitz): spi<2> PMID:11269504
- wg (wingless): wg<l-8> PMID:7671798; wg<unspecified> PMID:9342049

Further genes annotated to more specific terms (7):
- N (Notch)
- mam (mastermind)
- shot (short stop)
- fng (fringe)
- Delta (delta)
- Cdc42 (Cell division cycle 42)
- Su(H) (Suppressor of Hairless)

Phenotype: stomodeal invagination
Infolding of the anteroventral embryo that arises during stage 10 (Campos-Ortega and Hartenstein, 1997). Its formation begins when cells surrounding the stomodeal anlage, which consists of a plate of tall cylindrical cells just prior to invagination, divide synchronously (Campos-Ortega and Hartenstein, 1997). The invaginated cells divide immediately afterwards, forming a monolayered epithelium (Campos-Ortega and Hartenstein, 1997). It is initially oriented perpendicular to the horizontal plane, but progressively bends towards the ventral plane (Campos-Ortega and Hartenstein, 1997). It grows caudally by cell divisions and incorporation of neighboring ectodermal cells (Campos-Ortega and Hartenstein, 1997).
Identifier: FBbt:00005326
Parent terms: is a multicellular structure; part of extended germ band embryo
Child terms with annotated genes: early stomodeal invagination (3); late stomodeal invagination (6)
